Organism: Homo sapiens
Source: Gene Ontology annotations
Aspect: biological process
Evidence codes: IBA biological aspect of ancestor; IDA direct assay; IEA electronic annotation; IGI genetic interaction; IMP mutant phenotype; IPI physical interaction; ISS sequence or structural similarity; NAS non-traceable author statement; TAS traceable author statement

Genes annotated directly (45):
- ACTN4 (actinin alpha 4): involved in, IMP PMID:25411248
- ADISSP (adipose secreted signaling protein): involved in, IMP PMID:32024300
- AGER (advanced glycosylation end-product specific receptor): involved in, IGI with APP (occurs in cerebral cortex) PMID:15457210
- APP (amyloid beta precursor protein): involved in, IGI with AGER (occurs in cerebral cortex) PMID:15457210; IDA PMID:22406537; IMP (part of positive regulation of inflammatory response) PMID:29961672
- C1QTNF4 (C1q and TNF related 4): involved in, IDA PMID:21658842; IBA
- CCL19 (C-C motif chemokine ligand 19): involved in, IDA PMID:15059845
- CD27 (CD27 molecule): involved in, NAS PMID:12324477
- CD86 (CD86 molecule): involved in, ISS
- DDX3X (DEAD-box helicase 3 X-linked): involved in, IMP PMID:30341167
- IL12B (interleukin 12B): involved in, TAS PMID:20428758
- IL1B (interleukin 1 beta): involved in, IDA PMID:18390750
- IL23A (interleukin 23 subunit alpha): involved in, TAS PMID:20428758
- LAPTM5 (lysosomal protein transmembrane 5): involved in, IEA; ISS PMID:8661146
- LGALS9 (galectin 9): involved in, IMP (occurs in dendritic cell, human; happens during cellular response to virus; has input REL; has input RELA; has input NFKB1) PMID:25754930
- LRRC19 (leucine rich repeat containing 19): acts upstream of or within, IDA PMID:19679103 | involved in, IBA; IEA
- MAP3K7 (mitogen-activated protein kinase kinase kinase 7): involved in, IMP PMID:10094049
- MIR182 (microRNA 182): involved in, IDA (occurs in macrophage) PMID:28855441
- NLRP12 (NLR family pyrin domain containing 12): involved in, IDA PMID:12019269
- NLRP3 (NLR family pyrin domain containing 3): involved in, IPI with PYCARD PMID:15817483
- NMI (N-myc and STAT interactor): involved in, IDA PMID:29038465
- NOD1 (nucleotide binding oligomerization domain containing 1): involved in, IMP PMID:25093298
- NOD2 (nucleotide binding oligomerization domain containing 2): involved in, IMP (happens during cellular response to peptidoglycan) PMID:25093298
- NR3C2 (nuclear receptor subfamily 3 group C member 2): involved in, IMP (part of cellular response to tumor necrosis factor; part of cellular response to interleukin-1) PMID:30769772
- PDCD4 (programmed cell death 4): involved in, IMP PMID:19946272
- PYCARD (PYD and CARD domain containing): involved in, IPI with NLRP3 PMID:15817483
- RBCK1 (RANBP2-type and C3HC4-type zinc finger containing 1): involved in, IBA; IEA
- RHOA (ras homolog family member A): involved in, NAS PMID:12761501
- RPS3 (ribosomal protein S3): involved in, IDA (happens during response to TNF agonist) PMID:20041225
- SASH1 (SAM and SH3 domain containing 1): acts upstream of or within, IMP PMID:23776175 | involved in, IBA
- SHARPIN (SHANK associated RH domain interactor): involved in, IBA
- SPHK1 (sphingosine kinase 1): involved in, IMP PMID:20577214
- TCIM (transcriptional and immune response regulator): involved in, IDA PMID:19684084
- TNF (tumor necrosis factor): acts upstream of or within, IDA (occurs in synovial cell) PMID:31124343 | involved in, IDA PMID:10383454; IDA PMID:17922812; IDA (has input RPS3) PMID:20041225; IEA
- TNFRSF11A (TNF receptor superfamily member 11a): involved in, IDA PMID:9367155
- TNFSF11 (TNF superfamily member 11): involved in, IDA PMID:9367155
- TNFSF14 (TNF superfamily member 14): involved in, IDA PMID:12393901
- TRIM21 (tripartite motif containing 21): involved in, IDA PMID:37816088
- TRIM26 (tripartite motif containing 26): involved in, IDA PMID:34017102
- TRIM44 (TRIM family member 44): involved in, IDA (part of defense response to virus) PMID:23460740
- TRIM55 (tripartite motif containing 55): involved in, IDA PMID:37816088
- TRIM56 (tripartite motif containing 56): involved in, IDA PMID:35952808
- TRIP6 (thyroid hormone receptor interactor 6): involved in, IDA PMID:15657077; IBA
- UXT (ubiquitously expressed prefoldin like chaperone): involved in, IDA PMID:33010352
- VCP (valosin containing protein): involved in, IDA PMID:37816088
- ZNF268 (zinc finger protein 268): involved in, IDA PMID:23091055

Genes annotated directly: involved in, IEA (9):
RIPK1, IL18, HMGB1, AGO3, IL18R1, HAVCR2, EDN1, TREM2, AGO1

Genes annotated directly: involved in, ISS; IEA (4):
- IFI35 (interferon induced protein 35)
- PHB2 (prohibitin 2)
- EIF2AK2 (eukaryotic translation initiation factor 2 alpha kinase 2)
- PHB1 (prohibitin 1)

GO term: positive regulation of non-canonical NF-kappaB signal transduction
Any process that activates or increases the frequency, rate or extent of the non-canonical NF-kappaB cascade.
Identifier: GO:1901224
Synonyms: activation of non-canonical NF-KB signaling; activation of noncanonical NF-kappaB signaling; activation of noncanonical nuclear factor kappaB (NF-kappaB) pathway; positive regulation of NIK/NF-kappaB cascade; positive regulation of NIK/NF-kappaB signaling; positive regulation of non-canonical NF-KB signaling
Parent terms: is a regulation of non-canonical NF-kappaB signal transduction; is a positive regulation of intracellular signal transduction
Regulates: positively regulates non-canonical NF-kappaB signal transduction
